GO term: regulation of mitotic actomyosin contractile ring contraction
Species: Candidozyma auris
Database: Gene Ontology annotations
Description: Any process that modulates the frequency, rate or extent of mitotic actomyosin contractile ring contraction.
Identifier: GO:1903471
Synonyms: regulation of contractile ring contraction involved in cell cycle cytokinesis involved in mitotic cell cycle; regulation of cytokinesis, actomyosin ring contraction involved in mitotic cell cycle; regulation of mitotic actomyosin contractile ring constriction
Parent terms: is a regulation of actomyosin contractile ring contraction; is a regulation of mitotic cytokinetic process
Regulates: regulates mitotic actomyosin contractile ring contraction
Child terms with annotated genes: negative regulation of mitotic actomyosin contractile ring contraction (1); positive regulation of mitotic actomyosin contractile ring contraction (3)
Aspect: biological process
Evidence codes: IEA electronic annotation

Genes annotated directly (1):
- RHO1 (Rho family GTPase RHO1): acts upstream of or within, IEA

Further genes annotated to more specific terms (4):
B9J08_000984, B9J08_001636, B9J08_002829, CNA1
